# H-89, Dihydrochloride

Organism: Homo sapiens
Source: DSigDB
Evidence: kinase inhibitor profiling, RBC panel

Targets (3):
- PKN1 (protein kinase N1): 14.34% of control activity at 0.5uM
- PRKX (protein kinase cAMP-dependent X-linked catalytic subunit): -2.49% of control activity at 0.5uM
- PRKACA (protein kinase cAMP-activated catalytic subunit alpha): 10.51% of control activity at 0.5uM
